Gene list: 20035825-TableS6b
Species: Homo sapiens
Database: Harmonizome dataset GeneSigDB Published Gene Signatures
Study: PMID:20035825
Link: http://genesigdb.org/genesigdb/signaturedetail.jsp?signatureId=20035825-TableS6b
Set type: PubMedID
Association: gene-PubMedID associations by PubMedID of publication reporting gene signature
Measurement: association by data aggregation

Genes (47):
- CYCS (cytochrome c, somatic)
- PLEKHM2 (pleckstrin homology and RUN domain containing M2)
- AP1S1 (adaptor related protein complex 1 subunit sigma 1)
- DMTN (dematin actin binding protein)
- CBX6 (chromobox 6)
- ACSS1 (acyl-CoA synthetase short chain family member 1)
- TXNRD2 (thioredoxin reductase 2)
- POLE (DNA polymerase epsilon, catalytic subunit)
- GBA2 (glucosylceramidase beta 2)
- QPCTL (glutaminyl-peptide cyclotransferase like)
- SCYL1 (SCY1 like pseudokinase 1)
- BAG5 (BAG cochaperone 5)
- CAVIN1 (caveolae associated protein 1)
- PTPRU (protein tyrosine phosphatase receptor type U)
- MIDN (midnolin)
- BAX (BCL2 associated X, apoptosis regulator)
- ZNF443 (zinc finger protein 443)
- USP47 (ubiquitin specific peptidase 47)
- KDM1B (lysine demethylase 1B)
- COX18 (cytochrome c oxidase assembly factor COX18)
- ZNF426 (zinc finger protein 426)
- PANK2 (pantothenate kinase 2)
- DLST (dihydrolipoamide S-succinyltransferase)
- DPF1 (double PHD fingers 1)
- SLC25A25 (solute carrier family 25 member 25)
- ONECUT2 (one cut homeobox 2)
- EP400 (E1A binding protein p400)
- EYA4 (EYA transcriptional coactivator and phosphatase 4)
- AP2B1 (adaptor related protein complex 2 subunit beta 1)
- NPR1 (natriuretic peptide receptor 1)
- TYK2 (tyrosine kinase 2)
- ZNF714 (zinc finger protein 714)
- SNRPN (small nuclear ribonucleoprotein polypeptide N)
- TNKS2 (tankyrase 2)
- ZNF282 (zinc finger protein 282)
- U2AF2 (U2 small nuclear RNA auxiliary factor 2)
- CASP2 (caspase 2)
- AP1B1 (adaptor related protein complex 1 subunit beta 1)
- ZNF107 (zinc finger protein 107)
- STK11 (serine/threonine kinase 11)
- ARHGAP35 (Rho GTPase activating protein 35)
- CTDP1 (CTD phosphatase 1)
- DNAJC21 (DnaJ heat shock protein family (Hsp40) member C21)
- UBQLN1 (ubiquilin 1)
- NDE1 (nudE neurodevelopment protein 1)
- DDR1 (discoidin domain receptor tyrosine kinase 1)
- CFLAR (CASP8 and FADD like apoptosis regulator)
